Gene list: entry into cell of other organism involved in symbiotic interaction
Species: Homo sapiens
Database: Harmonizome dataset GO Biological Process Annotations
Description: The invasion by an organism of a cell of a second organism, where the two organisms are in a symbiotic interaction. (Gene Ontology, GO_0051806)
Link: http://amigo.geneontology.org/amigo/term/GO:0051806
Set type: biological process
Association: gene-biological process associations from curated gene annotations
Measurement: association by literature curation

Genes (49):
ACE2, ANPEP, AXL, CCR5, CD4, CD55, CD81, CLEC4M, CLEC5A, CXADR, CXCR4, DAG1, DPP4, DYNLT1, EPS15, GAS6, GRK2, GYPA, HAVCR1, HYAL2, ICAM1, ITCH, ITGA2, ITGAV, ITGB1,
ITGB3, ITGB6, ITGB7, KPNA3, NECTIN1, NPC1, NUP153, PPIA, PVR, SERPINB3, SIVA1, SLC1A5, SLC20A2, SLC52A1, SLC52A2, TNFRSF14, UVRAG, VAMP8, VPS16, VPS18, WWP1, WWP2, XPR1, ZNF639
